microRNA: gga-let-7d
Species: Gallus gallus
Database: miRDB v6.0
Method: targets predicted by MirTarget, scored from 50 to 100; a score above 80 is most likely real

Predicted targets, score 80 to 90 (96):
- UHRF2 (ubiquitin like with PHD and ring finger domains 2)
- RBMS1 (RNA binding motif single stranded interacting protein 1)
- NOL4L (nucleolar protein 4 like)
- GNPTAB (N-acetylglucosamine-1-phosphate transferase alpha and beta subunits)
- CHAC1 (ChaC glutathione specific gamma-glutamylcyclotransferase 1)
- LGR4 (leucine rich repeat containing G protein-coupled receptor 4)
- OSBPL3 (oxysterol binding protein like 3)
- EPHA4 (EPH receptor A4)
- MPZL3 (myelin protein zero like 3)
- WNT9B (Wnt family member 9B)
- PCTP (phosphatidylcholine transfer protein)
- NGF (nerve growth factor)
- DLC1 (DLC1 Rho GTPase activating protein)
- UHRF1 (ubiquitin like with PHD and ring finger domains 1)
- COL4A6 (collagen type IV alpha 6 chain)
- MGAT4A (alpha-1,3-mannosyl-glycoprotein 4-beta-N-acetylglucosaminyltransferase A)
- POGLUT1 (protein O-glucosyltransferase 1)
- AGAP1 (ArfGAP with GTPase domain, ankyrin repeat and PH domain 1)
- NEXMIF (neurite extension and migration factor)
- GATM (glycine amidinotransferase)
- KLF9 (Kruppel like factor 9)
- GALNT1 (polypeptide N-acetylgalactosaminyltransferase 1)
- PLAGL2 (PLAG1 like zinc finger 2)
- CCR6 (C-C motif chemokine receptor 6)
- VGLL3 (vestigial like family member 3)
- IGDCC4 (immunoglobulin superfamily DCC subclass member 4)
- BEGAIN (brain enriched guanylate kinase associated)
- WNK4 (WNK lysine deficient protein kinase 4)
- PRPF38B (pre-mRNA processing factor 38B)
- FRMD4B (FERM domain containing 4B)
- RNMT (RNA guanine-7 methyltransferase)
- TRAM2 (translocation associated membrane protein 2)
- SHISA5 (shisa family member 5)
- FIGNL2 (fidgetin like 2)
- ERCC6 (ERCC excision repair 6, chromatin remodeling factor)
- FNIP2 (folliculin interacting protein 2)
- SLC10A7 (solute carrier family 10 member 7)
- SEC24C (SEC24 homolog C, COPII coat complex component)
- CADM2 (cell adhesion molecule 2)
- CA5A (carbonic anhydrase 5A)
- TASOR (transcription activation suppressor)
- TBKBP1 (TBK1 binding protein 1)
- COL24A1 (collagen type XXIV alpha 1 chain)
- PBX3 (PBX homeobox 3)
- NECTIN3 (nectin cell adhesion molecule 3)
- MYCN (v-myc avian myelocytomatosis viral oncogene neuroblastoma derived homolog)
- WDFY2 (WD repeat and FYVE domain containing 2)
- GPCPD1 (glycerophosphocholine phosphodiesterase 1)
- ZNF710 (zinc finger protein 710)
- PDZD11 (PDZ domain containing 11)
- CNTRL (centriolin)
- DDX19 (DEAD-box helicase 19)
- ACER2 (alkaline ceramidase 2)
- BCAT1 (branched chain amino acid transaminase 1)
- CPEB1 (cytoplasmic polyadenylation element binding protein 1)
- SOWAHA (sosondowah ankyrin repeat domain family member A)
- TMEM74 (transmembrane protein 74)
- CEP70 (centrosomal protein 70)
- GAS7 (growth arrest specific 7)
- B3GNT7 (UDP-GlcNAc:betaGal beta-1,3-N-acetylglucosaminyltransferase 7)
- PIGA (phosphatidylinositol glycan anchor biosynthesis class A)
- CDIN1 (CDAN1 interacting nuclease 1)
- PLCXD1 (phosphatidylinositol specific phospholipase C X domain containing 1)
- LBR (lamin B receptor)
- ADRB2 (adrenoceptor beta 2)
- ADAM22 (ADAM metallopeptidase domain 22)
- ARID3C (AT-rich interaction domain 3C)
- DISC1 (disrupted in schizophrenia 1)
- PRKAR2A (protein kinase cAMP-dependent type II regulatory subunit alpha)
- EVC2 (EvC ciliary complex subunit 2)
- PCGF3 (polycomb group ring finger 3)
- EDN1 (endothelin 1)
- NRAS (neuroblastoma RAS viral oncogene homolog)
- ADAMTS6 (ADAM metallopeptidase with thrombospondin type 1 motif 6)
- LBH (LBH regulator of WNT signaling pathway)
- SMARCAD1 (SWI/SNF-related, matrix-associated actin-dependent regulator of chromatin, subfamily a, containing DEAD/H box 1)
- SEMA4G (semaphorin 4G)
- USP38 (ubiquitin specific peptidase 38)
- HOXB1 (homeobox B1)
- MAP4K3 (mitogen-activated protein kinase kinase kinase kinase 3)
- DAGLA (diacylglycerol lipase alpha)
- TMED5 (transmembrane p24 trafficking protein 5)
- COL3A1 (collagen type III alpha 1 chain)
- IGF2BP2 (insulin like growth factor 2 mRNA binding protein 2)
- ZNF326 (zinc finger protein 326)
- DMD (dystrophin)
- PAPPA (pappalysin 1)
- LMLN (leishmanolysin like peptidase)
- TTC39B (tetratricopeptide repeat domain 39B)
- CELF4 (CUGBP Elav-like family member 4)
- ZFYVE26 (zinc finger FYVE-type containing 26)
- SLC6A1 (solute carrier family 6 member 1)
- KLHL9 (kelch like family member 9)
- SEC14L1 (SEC14 like lipid binding 1)
- HDLBP (high density lipoprotein binding protein)
- MAP4K4 (mitogen-activated protein kinase kinase kinase kinase 4)

Predicted targets, score 90 to 100 (57):
ABCB9 ACER3 ACVR1C AGO4 AKAP6 BACH1 BZW1 CA7 CCNJ CDC34 COL1A2 COL4A1 COL4A2 DCLRE1C DOT1L E2F5 ENTREP2 FGD6 FIGN GLRX5 GLT1D1 GNG5 GTF3C6 HAS2 IGDCC3
IGF2BP3 IL13RA1 INTS6L ITGA4 KATNBL1 KIAA0753 KPNA5 LIN28B LRIG1 LRIG3 LSM11 MAPK4 NR6A1 ONECUT2 PBX4 PLCXD2 PRTG PXDN SALL3 SALL4 SFMBT1 SLC26A9 STARD13 STK40 TGFBR1
TMEM65 TMPRSS2 TNFAIP2 UTRN VSTM5 XKR6 YOD1

Transcript models since retired from RefSeq, score 80 or more (50):
XM_015284587, XM_015284510, XM_015278743, XM_015286930, XM_015277961, XM_015286929, XM_015296458, XM_015301620, XM_015277962, XM_015274715, XM_015276045, XM_015287789, XM_003640569, XM_015278653, XM_015286042, XM_015277955, XM_015283530, XM_015289203, XM_015277823, XM_015291913, XM_015294823, XM_015278520, XM_015278278, XM_015275834, XM_015299865,
XM_015277824, XM_015280344, XM_015284308, XM_015287791, XM_015276224, XM_015291495, XM_015287792, XM_015284307, XM_015278277, XM_015286932, XM_015283108, XM_015284511, XM_015300265, XM_015277857, XM_015284306, XM_015277959, XM_015287788, XM_015283627, XM_015279699, XM_015278625, XM_015287794, XM_015286931, XM_015291907, XM_004943633, XM_015278518
